# formate dehydrogenase (NAD+) activity

Organism: Aspergillus nidulans FGSC A4
Source: Gene Ontology annotations
Aspect: molecular function
Evidence codes: IBA biological aspect of ancestor; IEA electronic annotation

Catalysis of the reaction: formate + NAD+ = CO2 + NADH.

Genes annotated directly (1):
- aciA: enables, IBA; IEA

Identifier: GO:0008863
Parent terms: is a oxidoreductase activity, acting on CH or CH2 groups, NAD or NADP as acceptor
